Organism: Mus musculus
Source: Mouse Genome Informatics, Mammalian Phenotype annotations of single-gene genotypes

Genes whose perturbation gives this phenotype (1):
- Fshr (follicle stimulating hormone receptor): Fshr<tm1Saco>/Fshr<tm1Saco> PMID:11089565

Phenotype: decreased vagina weight
decrease in the weight of the female reproductive canal located between the uterus and the vulva
Identifier: MP:0008980
Synonyms: decreased vaginal weight; reduced vagina weight; reduced vaginal weight
Parent terms: is a abnormal vagina weight; is a small vagina
